# Anterior olfactory nucleus, dorsal part

Organism: Mus musculus (genes given as human orthologs)
Source: Harmonizome dataset Allen Brain Atlas Adult Mouse Brain Tissue Gene Expression Profiles
Set type: tissue
Association: gene-tissue associations by differential expression of gene across tissues
Measurement: gene expression by in situ hybridization

High expression (1643):
BPI, HNF1A, CNGA1, PEMT, HSPBAP1, PROM1, OR1L6, MAP2K2, IL1RN, RASSF10, ETFBKMT, RAB3D, TMEM52, SHC4, IL1A, CXorf65, HNF4G, BEND7, FGF4, ZNF471, C1orf162, ZBTB39, SLC22A14, CHST9, OR13J1,
HOXA6, NR2E1, RNF133, MGME1, OR10S1, TGM6, FBXO4, GNGT1, CYTIP, STEAP3, LRR1, SNAPC5, ACTL7A, NECTIN1, C1orf52, OR10A2, ZP3, ADCK1, OR1B1, NOTO, FPR2, TRIP6, INTS2, TRIM60, SPACA3,
NPHP1, LRRC66, CCDC154, GABRR1, USHBP1, ZNF558, OR10C1, DRD5, B3GNT3, TMC2, CLEC10A, SIRT1, MAB21L3, DCLRE1A, CHCHD5, TAF12, C4orf36, NEK8, S100G, NHLRC2, PBK, RHAG, MYH3, REC114, HAS2,
SLC6A19, C1orf146, OR4D6, DOK7, ADAM20, ACOT4, ARSI, MEI4, RAB11A, C5orf46, SNX18, TNNT2, TSHB, CABP2, NDC80, AURKC, OR52B2, SLC16A8, SIRT4, KRT6B, ZNF407, ABCC8, DEPDC1B, SULT2B1, ACYP1,
CACNA1S, SCYL3, CD164L2, FAM229B, MYCBP, OR8D4, FAM91A1, BHMT2, ZFP62, FABP4, FAM47A, LIPH, CYP4F2, AKAP14, CNGB3, SLFN12L, GRK4, SLITRK4, KISS1, INS, ERICH6, SLC2A8, SLC35F2, CEACAM19, SSUH2,
SLC2A10, KDM4C, SLC11A1, ADAMTS7, CHST6, ATM, UQCRQ, CIMIP5, ACVR2B, HTR7, RHOF, MARVELD2, TRIM45, CEP295, SPIC, ROBO2, DLX4, EEF1AKMT2, LAS1L, ATP12A, PRMT6, ARFGEF2, EMID1, NEIL1, ABCA12,
RBM22, OR6B1, SERPINA5, DNAJC5G, IL20RB, ACOT9, ACP7, TBC1D30, TRIM40, USP42, FGF16, ZFYVE21, TFEC, SLC16A12, OSMR, MRGPRX1, H1-3, OR10Q1, DRD3, ADAM18, CASP16P, C20orf173, CIMIP4, FLVCR1, ZNF595,
VPS50, LRRC30, LIPT1, GORAB, CFAP77, KCNK6, OR56A4, PRCP, KLK9, UXT, GPR132, NUP54, CIDEA, BPIFB4, CHAC2, GLTPD2, SIX5, ZSCAN21, SLC16A5, CMC1, SLC17A5, POLR2F, EFNA2, PPIL4, VSTM2B,
HK3, NSUN4, LIN54, CFAP299, LCN10, CD300LF, COL4A4, MDH1B, KRTAP15-1, PTN, C6orf163, SFRP4, CDC42SE1, KIRREL2, ARHGAP45, BRPF3, TNFSF15, ZNF800, H3C15, NPHS1, MFSD2B, LBR, POLD3, KRT36, SAPCD2,
OR2V2, QRICH2, SHROOM4, PTPN21, CLEC12B, TIGD5, KNG1, TUBD1, SETDB2, TMEM71, NOX3, OR6K2, YDJC, PPEF2, VGLL2, ZNF286A, ALAS2, RAB44, DPEP2, DPP4, GADD45G, RAPSN, MED22, GPR3, PSAPL1,
RTN4, GPR141, DCLRE1C, MTR, METTL24, MS4A2, CHMP6, NUP133, C11orf91, SLC7A7, SPMIP8, SCML4, PRIM1, GLOD5, TMEM179B, TCF15, GOLGA4, NDST4, IL36B, ZNF354B, PRRT4, SLAIN2, MRPL38, FCAMR, HEXD,
TNFRSF18, TMEM181, VWA2, SPATA32, GSDMA, CWH43, ANGPTL4, DHRS4, OR56A3, FIRRM, OR7A17, PCDHA9, IFITM5, CRX, ANKRD60, UGT2B17, CPA5, HSF5, SLC34A2, ZNF569, HACE1, HPSE, SULT6B1, CYP27B1, MCL1,
OVCH2, B3GNT8, DUSP22, GP6, ACOT1, ANKRD17, CNTLN, MBOAT1, TNFRSF8, GZMA, EHF, TNFRSF10A, FRY, ADAM21, FANCB, LCN2, TMPRSS15, CES5A, GTPBP2, TREM1, TLX2, UBE2W, LSM11, KIF20A, BPIFB6,
CPVL, LYPD5, RASL12, PCDHA3, STXBP3, CCR10, SLC13A2, PRSS45P, PLA2G1B, NINJ2, ABCB4, MIEF1, SEC14L3, GK, S100A8, TAF1B, PI4K2B, GLIPR2, UPF3B, METTL5, PGM5, ALDH3B1, CEP57L1, RORC, PGLYRP3,
DDX3X, PPP2R1B, SERPINB7, PRDM1, CHSY1, VAMP5, KCNK4, NXPE4, PLEK, SELP, GATA1, A3GALT2, XCR1, RFC2, MALSU1, TPMT, CCDC122, HDDC2, NCF2, ANKRD1, FAM120C, TADA2A, POLH, PLIN1, TRAPPC3L,
GPR160, SPATA22, LIPN, IGFBP1, ZNF43, SLC22A16, CERS3, METTL27, OXGR1, C3orf18, PRP4K, ART3, NCAPG2, TDRD5, OR52L1, LITAF, RIPK2, BLOC1S3, KRT82, SCGB1A1, CCDC27, SPNS3, FIGLA, GPR156, AGBL2,
KLHL31, PLAC8L1, PRPS1L1, RAB23, CD300LD, DCP1B, GHDC, PTP4A1, DEDD, TBC1D23, CCN3, RASSF9, NEUROG3, TRIP13, OR1Q1, CD70, AMPD1, SERPINB2, LLPH, MAGEB18, NLRP9, PNPLA1, SMIM20, KRTCAP3, GATA6,
GEMIN6, PRPF38A, ZNF668, MEIOB, TWIST2, NEIL2, OXTR, VWC2L, DOCK8, CD40LG, REM2, BCDIN3D, STX11, TP53I13, TAS2R31, IL40, TAS2R10, KEL, OR10V1, NRIP2, LRATD1, MEIOC, UVSSA, LCN6, MAP3K14,
ZNF416, UPP2, SRD5A1, POLI, TIPE1, EFTUD2, KLHL32, TMEM119, VWDE, C1QTNF7, PUM1, ZNF592, LRRTM4, CHD9, KLF11, TCEANC, RNF151, QRFPR, DNTT, OR7C1, MROH6, DEUP1, CDC40, PIH1D1, CLEC6A,
GXYLT2, MAP4K1, MKRN2OS, LYG2, ZNF426, PNLIPRP1, FLJ22184, SCGB3A2, RAB5IF, LRRC26, SRD5A2, CDH10, RPS27L, POLR1F, PHF21A, ALDH9A1, NEUROG2, SEC11A, MMP21, EHHADH, NDUFAF8, SASH3, SAP18, TANGO6, AP1M2,
PPP1R14B, TAF6L, ZNF780B, L3MBTL4, SLC12A1, OSR2, GLMN, TMEM231, GALNT7, PTPRH, TECRL, SLC67A2, ZWILCH, HFE, ZNF202, CDK6, POLR1H, UMOD, DUSP2, CYP2C9, MALL, CCDC157, CRY1, PCDHB1, ZSCAN12,
IKZF4, SAG, BOLL, SLMAP, GCDH, CPB2, NOXA1, GATC, TEX35, ACTL6A, XKR4, TLR2, SLC25A38, BPIFB3, TAAR6, KIAA0040, CACFD1, EXOC3L4, FTMT, RNF212, RNF7, OPCML, C8A, TSPEAR, RALGPS1,
NCCRP1, ZBTB34, HAO1, AP4E1, TMEM107, CR2, LPAR6, ZIC3, RINT1, NIPAL2, TBC1D21, PAH, CMTM2, AFG1L, TOMM40, RGS18, TMEM273, DUSP23, CDK2, PDSS2, ZFP2, CYTH4, USP12, FCN1, RAG1,
LRRC71, GBP5, HIVEP3, TBX20, OC90, CCDC148, CRLS1, EFNA4, ZNF469, SI, AURKB, LMLN, TRIM6, RB1CC1, NUDT7, TXNDC17, INAVA, WDR25, USP13, GDF2, KRT5, CSF2RA, PIERCE2, KIF16B, SEC31A,
PTPN2, DNAL1, CALCRL, OTX1, CHIT1, VMP1, LTBP1, SLC51B, C17orf67, CHRNA10, LRP2, TFAP2E, VIP, ABCG8, TFPI2, EGLN3, NIF3L1, BRAP, LARP7, TMOD4, CTCF, TERF2, USF3, GADL1, EPPIN,
CRABP1, OTOP1, MVD, PUS3, TNFSF13, PIK3AP1, EDN2, PRDM4, NCBP3, TBPL1, PGK2, SIRPB1, FAM174C, TSPAN7, OR4K5, ADGRD1, DNAJB9, HUS1B, BST1, SLFN5, CYP21A2, SELENOV, TEX44, FER1L5, ADAM33,
MYO1G, CA3, MS4A13, C2orf81, CCDC9B, LYPLAL1, H2AJ, SLC15A1, TMEM217, RAC2, ELF3, SH3BP2, GARIN5B, PRR15L, MAGOHB, CHST14, CXCR4, KRT7, GATB, CDKN2A, WNT7A, MED20, CAPG, MYORG, ROMO1,
ARHGEF16, AZI2, CDK19, TENT4A, INTS14, SLC43A3, HMCN1, FAT3, CDON, NME6, NEK6, LAMA3, OTUB2, SNTG2, IL18, LRRIQ3, FAM185A, AP3S1, BPIFA2, PIERCE1, PIN1, NTN3, PCDHA5, ERICH1, IDO2,
SLC25A41, TDRD6, OXSM, TTC29, MMP17, STON2, GPBAR1, HARS2, TXK, AADACL4, GKN2, TBC1D32, SPMIP9, ZDHHC1, FBXO34, ARG2, GLI1, TRMT1L, LIG4, AMN1, CD2BP2, ITGB6, PTPRJ, TNFSF4, C1QTNF4,
CYCS, ABCB11, OR1L8, SYNJ2, ZBTB41, GIPC2, NANOS1, DDR2, TNNC1, TMEM40, PMS2, MYO3A, PLCH1, SHLD2, ELP4, PARP12, SLC12A4, NEDD1, SMYD1, ADAM2, LOXL4, CTSE, TBX22, KRT80, KIF2B,
KCNH6, SMYD4, CDH1, CGRRF1, SOX9, OCEL1, CACTIN, GPRC5A, RPS6KA4, PRSS21, OR2T6, MGAT4C, SLC26A5, GGCX, BRINP2, PPP1R21, TCP11X2, DOK3, PDE6B, COLEC10, TKTL1, MCM2, RAB32, HFM1, ITGB2,
TPGS2, LOC152586, CCDC57, ASB10, PCSK5, PCDHGA6, HOXA2, INHBC, SNAPC2, UGT2B7, PTF1A, TMEM215, RBPMS, MATN3, PPEF1, PLPP5, MMP1, EID2B, SDF2L1, SLC38A11, MAB21L4, SNX24, SUCLG2, TNFSF8, PIP5K1B,
MED9, MCTP1, PTGER2, CRYBB3, KIF26A, SPRED3, ATP23, TPPP2, ARSA, KLRB1, NFKBID, ITIH1, UBQLN4, OGFOD2, HNRNPR, GEN1, ENDOU, FOXA3, IFI35, CENPO, LEP, GGPS1, RNF169, YOD1, PTX4,
SLC26A9, OXCT1, RIPK1, TAFA4, DSC2, CHD3, USP24, HNMT, ACSS3, NTRK2, USP2, NAA16, AMBP, ATXN3, TRMT13, NEU4, TERB1, RO60, KRT1, MARS2, GRAMD1B, OTOS, MN1, GXYLT1, PARP9,
TADA3, PTGFR, CHST1, LOC102723899, WDR38, TMEM54, RNF126, EGR4, ITGA1, TGFBR2, XRN1, ITGA11, CETN1, CYP3A7, SIAH1, ASCC3, SDHAF2, TRPM1, TRAPPC6A, MED13L, TBC1D14, UBQLN3, DUOXA2, SELPLG, NPC1L1,
CCNYL1, REG1A, SIGLEC1, C19orf38, LRP5, DOCK2, IKBKG, PIRT, CPNE8, CEBPG, RNASEH2B, PRSS16, TUBAL3, ACADM, BCL2A1, CDK2AP2, OIP5, TRIM21, UBQLNL, INSC, PTBP2, ELP6, DGKE, TOP1, ZFP82,
PATE2, TCF7L1, C6orf120, NNMT, RTL4, RAD54L2, THEMIS, ARL13A, TP63, SWSAP1, CFL1, SLC30A1, CLDN12, GPR180, PM20D2, LOC730159, PNP, SLCO4C1, TEPSIN, LGSN, SSMEM1, RASAL2, HLTF, CNDP1, SLC9B1,
SYCP2, RAPGEF6, IGF1, TM7SF2, TRA2A, NMT2, AIMP1, TRMO, KTI12, VCL, ALPK2, ERI1, SMIM8, TINAG, NBEAL2, DNM1, SYT17, MYOM2, KERA, IHO1, IRAK4, TAS1R3, FMO2, CYP2C18, INIP,
CRB1, DCLK1, ZFAND2B, BCL6, ADORA2B, PAX1, TMEM151A, CD3D, OR4K1, GNA14, SCRT2, EMP1, SPMIP3, ACR, CCDC73, SLC35B3, TRIM38, TMED9, GBP3, MCU, STXBP4, ALG8, LY6G5C, SORCS2, IRAG2,
CSN3, ATP6V1G3, LMCD1, TRIM44, INCA1, CPA4, TSSK2, MYOT, ODAD4, CLCF1, PRSS37, GLYCTK, NUP188, RPL7L1, CRTAC1, DTYMK, VPS36, CENPE, HEATR5B, FRMD6, MUC15, PDIA2, GSTM1, ATRX, GPRIN2,
IFT54, POF1B, ZNF511, OTOA, CDH16, C9orf40, UBN1, SCHIP1, HACD2, DHRS9, ZBED5, CTNND2, TCF23, INHBA, TOPORS, GPR26, ARL14, C8G, KIF11, OOSP2, FNDC7, SKIC3, CRPPA, ATP6V0D2, GGA3,
SLC12A7, CCDC116, BCL11A, BDP1, HTRA4, C1orf185, BCAR3, DNAJC10, NEK7, CAV2, SACK1C, GANC, LTBR, COG3, EPCAM, GMPR, SLC27A3, LRFN3, COMMD10, PDE6H, UBD, SARS2, FXYD4, IQCK, ARHGEF28,
NUP35, NTM, LOC100132146, RAB7B, CIAO2A, SLC9A9, LAMC1, NLRC5, CCND2, FAM110D, ZNF496, LCN8, GLS2, ALPK1, MYH13, NASP, PCDHB14, DMAC1, VEGFD, STX2, BTBD16, GRAMD2A, FHL2, NLRP3, BRDT,
OAS2, GINS3, CD2, CIMAP1A, POPDC1, FITM1, CIB1, ZNF648, FOXI2, NHLRC3, BLVRB, ARRDC5, TENT5D, GAPT, SAMD11, ALKBH4, OBI1, TERB2, DPPA2, KCNIP3, LCP2, SERTAD1, MAPK12, SERPINB13, PDE8A,
SPICE1, PNPLA5, USP18, SAMD4B, SPAG11B, IL21R, DHRS7B, RAPGEF1, PKN2, ARNT2, RFLNB, KCNA7, HEPACAM2, ABCC9, TEX55, CASP9, WHR1, YTHDC1, ITGAD, PFN4, BTNL2, CHRNA2, NLGN1, GPR20, TAF5L,
MSRB3, LRIT1, WWC1, ABT1, MMP19, RELB, DCSTAMP, TPGS1, IL22RA1, FSTL5, SSPN, C11orf86, ELAPOR2, SH2D4A, TP73, B4GALNT3, HEXB, IRF7, FAM171A1, TMTC3, RAD51C, LARGE2, PUDP, MMP12, GPR174,
DYNLT4, CD274, ARHGAP23, BACH2, ENDOG, CFAP90, DLGAP2, EPB41L2, TPR, SPIN1, ASB12, DMRTA1, NXNL2, POFUT3, IFNB1, TSEN15, SREBF2, RAB2B, GRIA3, TM9SF2, SEMA4C, GUCY2F, PCLO, CLDN8, NEUROD4,
AFF1, ADAD2, BTG2, NCALD, KYAT1, RBM18, CD22, EFCC1, NDRG3, FSCN2, RALBP1, SCGB3A1, VWA5A, PTGR1, SLC29A2, TSPAN4, FOSL2, GABBR1, ACP3, GPR62, SACK1E, HILPDA, DLC1, FXYD5, PTPDC1,
BCHE, CD300C, ADGRL3, RAD17, TSPAN31, F2RL3, BFSP1, CYB561D1, POLG2, NKPD1, CCDC80, SLAIN1, SLC35D2, AQP7, CAMSAP2, MAS1, PPP1R12A, ADGRE1, EFHC2, B4GALT4, SMAD9, CEP95, CDCA8, INTS10, OSBPL11,
WNT7B, IQCF1, DNAJC19, ZDHHC8, TEX12, MTFP1, MFAP5, NEB, TRPA1, VWA3B, CLEC4A, GDF15, TUT4, FHIT, IRF2BPL, NIBAN1, MRPL41, SLC22A2, GJB5, TENM4, SARNP, ZMYND15, ADGRF2P, SAXO1, KLHL6,
APOF, GNPTAB, COX10, SLC39A4, DUSP14, SCAP, FANCD2, KDELR1, NDST3, KRT40, FGFR4, GOLGA7B, KDELR2, TFF3, SIRPA, UBE2E2, CHAC1, ANO1, DUOX1, ZNF148, RIMS4, NR2F1, FBXO17, ARFGEF1, ABCC12,
HERC4, CD36, OR4K2, DCX, ARHGEF18, MAK, CPSF4L, CENPT, CLEC7A, SCP2D1, ACACA, PPP3R2, FABP1, TRIML1, AKAP6, TATDN3, STRA13, NSMCE3, CCDC185, NAT8B, TMEM170A, HCRTR2, OCIAD2, PIGA, ZDHHC13,
SEPHS1, SMARCAD1, CYP8B1, RRAGA, GATAD2B, SEC22A, RNF223, NRROS, C1QTNF6, ESR2, ABCC6, MTHFD2L, GSTK1, F2RL2, CAPZA3, ETF1, ZC4H2, GRIA2, DYNC1H1, PEBP4, ZNF513, SPECC1L, DUSP6, NFRKB, GRXCR1,
NAA25, PNMA5, BOLA1, USP43, THBD, TAS1R2, WDR41, BUD13, FAM163B, GPRIN1, ZDHHC19, PFKFB4, PPP1R3C, TIMM17A, ITGAV, NUDT13, CDK18, NLN, RRP9, AOAH, CWC27, CLIC1, REG3A, NRARP, TMCO6,
ATP2B4, B3GAT1, THY1, TNNI3K, G6PC2, RBM17, ZNF778, SYCE3, KLHL14, SLC16A7, ZDHHC11, SCAMP5, UBE3D, TOR1A, SLC16A3, SLF2, CCNA1, PAN2, TSPAN13, FBXO47, MMP20, SNAI3, PKDREJ, KCNJ2, ARL15,
IFT52, SIDT1, DSG1, CNR1, SV2B, SLX9, GKN1, VSIG1, RTL1, HAT1, SIN3A, NOCT, LPCAT2, CD300LB, SNW1, ORAI1, TMEM165, PGGHG, MBD4, URM1, SHISA4, DCPS, UBR3, MISO1, PRPSAP1,
SERTAD3, DPY19L1, OMP, KBTBD12, SLURP1, SIGLECL1, ATP6V1D, CHCHD7, ZAR1, NLRP6, OR1D2, LY96, CFAP95, CATSPER2, PILRB, TCP11L2, CACNG8, RAB19, ANKEF1, PPFIBP1, TMEM236, NMB, LYRM1, PTH, XPO5,
KRT75, GPHB5, CACYBP, GALNT5, CD2AP, SMARCE1, FSTL4, LRRC4C, SUN1, PHF8, ZMYND11, AMN, INHBE, PACS1, PCDHAC2, ART1, SLITRK1, HPSE2, TNXB, BRK1, FAM234B, ATP5PD, UBE2E1, METRNL, DDX20,
HNRNPH2, ARHGEF26, YBX1, ARMC3, CAMK1, CRYBG1, PLAU, GPM6A, SLC6A14, THOC1, SEPTIN1, SULT1B1, PTK6, TSPO, NOL4L, SLC6A2, KCNV1, BIRC7, PAX2, TM9SF1, MOV10, NR5A1, IRAK1BP1, ZBTB43, ZSWIM9,
NLRP10, PAX5, BACE2, FGD1, RAB40B, ACTG2, PEX5, EFCAB6, CLMP, NPFF, GALNT4, PFKFB2, SLC37A2, SYCE1, NR0B2, ZNF382, DCTPP1, BMP1, GDPD4, GNRH1, EIF5B, ST8SIA5, RBM26, RHOH, ADD1,
CD177, NPM2, TXN2, C16orf96, PIN4, NGRN, TEKT3, PSMA8, ANGPTL1, INVS, HSH2D, DLL1, CDK13, RFX3, GULP1, RSBN1L, FAAP100, AQR, MTPAP, KBTBD7, ZC3HAV1L, IL38, CACNG3, RNF135, NEMP2,
ACSL4, YY1, ORC2, CCDC175, TOGARAM2, SYNGAP1, SMPX, MTRFR, MCOLN3, CDH17, NDNF, FILIP1, SRPX, SH3BGRL3, DCAKD, AKAP7, CACNA2D1, TYROBP, PMEPA1, PLP2, SGK1, VRK1, DNASE1L3, TMX1, DECR2,
DOLPP1, SPTLC3, GIMAP8, IGSF1, IRGM, PAK6, SELENBP1, PKD2, YES1, ELMOD1, PCDHGA11, TRPC7, HBEGF, GATA4, ZCWPW1, MYF5, QSOX2, SLC44A2, RNASE4, ANKRA2, LRRC8B, SNX10, SYT6, RHOU, EFHC1,
DKK1, TRMT2B, KLF13, C1QTNF3, PIK3C2A, GPR65, ITLN1, TPP2, ELAPOR1, PLPPR5, CATSPERD, DPYS, RNASEL, CFAP53, LRRC61, SLC35F5, LACTB2, UBTD2, CCDC32, WASHC5, SP2, TTC24, BUB1B, MTA1, ACP6,
XRCC4, B3GNT4, CLDN4, ARHGAP6, VGLL1, LOC100505767, PCMTD1, TBC1D20, SNCA, POLB, ESYT3, RBM45, ZNF616, NID1, MAGEB5, KCNU1, ARHGAP30, P2RY1, DTX3, CYBA, ABHD16B, CHRNA3, CCNE1, H2BC7, CIP2A,
NOL9, TAF1D, UBE2D3, SMC4, CNTN5, KREMEN1, RASA1, POLR3D, COL4A3, SLC47A1, RARRES1, IGFBP4, DKK2, CAVIN3, TNMD, CHST4, SORL1, NAV1
